Organism: Mus musculus
Source: Rat Genome Database disease ontology annotations
Further genes annotated only to more specific terms: 419
Evidence codes: IAGP association of genotype and phenotype; ISO sequence orthology

Genes annotated directly (41):
- Igf2r (insulin-like growth factor 2 receptor): ISO PMID:29940770
- Rad54b (RAD54 homolog B (S. cerevisiae)): ISO from CTD; ISO from OMIM; ISO from ClinVar PMID:28492532
- Bcl10: ISO from CTD; ISO from OMIM
- Bcl6: ISO from CTD PMID:25543051
- Cd40 (CD40 antigen): treatment, ISO PMID:19636010
- Gpx1 (glutathione peroxidase 1): treatment, ISO PMID:25016003
- Cyp2e1 (cytochrome P450, family 2, subfamily e, polypeptide 1): ISO from CTD PMID:11406608
- Pon1 (paraoxonase 1): susceptibility, ISO PMID:12139735
- Rad54l (RAD54 like (S. cerevisiae)): ISO from CTD; ISO from OMIM; ISO from ClinVar PMID:25741868
- Ifna2 (interferon alpha 2): ISO from CTD PMID:7515650
- Bcl2: ISO from CTD PMID:26239085
- Adnp (activity-dependent neuroprotective protein): ISO from ClinVar PMID:24531329
- Kmt2a (lysine (K)-specific methyltransferase 2A): ISO PMID:8361504
- Ephx1 (epoxide hydrolase 1, microsomal): ISO from CTD PMID:11406608; ISO PMID:11406608
- Csf2 (colony stimulating factor 2 (granulocyte-macrophage)): ISO from CTD PMID:11486401
- Tfrc (transferrin receptor): ISO from CTD PMID:16904380
- B2m (beta-2 microglobulin): ISO from ClinVar
- Icam1 (intercellular adhesion molecule 1): ISO PMID:7686390
- Ctla4 (cytotoxic T-lymphocyte-associated protein 4): susceptibility, ISO PMID:15114591
- H2-Eb1 (histocompatibility 2, class II antigen E beta): ISO from CTD PMID:22096508
- Braf (B-Raf proto-oncogene, serine/threonine kinase): ISO from ClinVar PMID:12068308
- Malt1 (MALT1 paracaspase): ISO PMID:12560219
- Shmt1 (serine hydroxymethyltransferase 1 (soluble)): ISO from CTD PMID:17119116
- Cd79b (CD79B antigen): treatment, ISO PMID:19633198
- Fpgs (folylpolyglutamyl synthetase): ISO from CTD PMID:17119116
- Anxa7 (annexin A7): ISO PMID:17708571
- Mtrr (5-methyltetrahydrofolate-homocysteine methyltransferase reductase): susceptibility, ISO PMID:15159311
- Bhmt (betaine-homocysteine methyltransferase): ISO from CTD PMID:17119116
- Ccnd1 (cyclin D1): susceptibility, ISO PMID:25169547
- Trp53 (transformation related protein 53): ISO from ClinVar PMID:10629033
- S1pr2 (sphingosine-1-phosphate receptor 2): IAGP from MouseDO
- Mtss1 (MTSS I-BAR domain containing 1): IAGP from MouseDO
- Mthfr (methylenetetrahydrofolate reductase): ISO from CTD PMID:17488658
- Cbs (cystathionine beta-synthase): ISO from CTD PMID:17119116
- Csf3 (colony stimulating factor 3 (granulocyte)): ISO from CTD PMID:11911406
- Prf1 (perforin 1 (pore forming protein)): ISO from CTD; ISO from OMIM; ISO from ClinVar PMID:11179007
- Chek2 (checkpoint kinase 2): ISO from ClinVar PMID:10617473; ISO from CTD PMID:26506619
- Tars2 (threonyl-tRNA synthetase 2, mitochondrial (putative)): ISO from ClinVar PMID:25741868
- Tmem260 (transmembrane protein 260): disease progression, ISO PMID:24831772
- Tyms (thymidylate synthase): ISO from CTD PMID:16365025
- Fcgr3 (Fc receptor, IgG, low affinity III): disease progression, ISO PMID:25850245

Disease: non-Hodgkin lymphoma
A lymphoma that is characterized as any kind of lymphoma except Hodgkin's lymphoma.
Identifier: DOID:0060060
Synonyms: diffuse lymphoma; diffuse lymphomas; diffuse mixed cell lymphoma; diffuse mixed-cell lymphomas; diffuse mixed small and large cell lymphoma; Diffuse Small Cleaved Cell Lymphoma
Parent terms: is a lymphoma
Child terms with annotated genes: T-cell non-Hodgkin lymphoma (170); B-cell lymphoma (335)
